Gene list: JHH7 LIVER
Species: Homo sapiens
Database: Enrichr library Cancer Cell Line Encyclopedia
Set type: genes highly expressed in a cancer cell line relative to other lines
Resource: https://portals.broadinstitute.org/ccle/home

Genes (300):
A1CF, A2M, AA06, ABCC6, ACY3, ADAM29, ADAMTS18, ADGRV1, ADH6, AFP, AGT, AGTR1, AGTR2, AGXT2, AHSG, ALB, AMBP, AMDHD1, AMN, AMT, ANGPTL3, ANGPTL7, ANXA13, APOA1, APOA2,
APOB, APOC3, APOH, APOM, ARG1, ARHGEF10L, ASB11, ASB14, ASGR1, ASGR2, BAAT, BMP15, BPESC1, C20orf173, C3orf36, C4BPA, CA5A, CACNA1H, CAMK2A, CCL20, CCR6, CDH12, CDHR5, CDKN2A-AS1, CDRT15L2,
CECR2, CEP43, CHST13, CLDN6, CLRN3, COL2A1, COPS3, CPB2, CPN1, CPN2, CREB3L3, CRLF1, CST9L, CYP2B6, CYP3A43, CYP4F12, DCST1, DCST2, DKFZp451B082, DRG2, DUSP9, EDA, ERICH4, EXOC3L4, F10,
F13B, F2, F5, F7, F9, FABP1, FAM151A, FASN, FCER1G, FETUB, FFAR1, FGA, FGB, FGF19, FGFR4, FGG, FGL1, FMO3, FOXN4, FREM1, GABRA2, GC, GLTPD2, GLUD2, GLYCTK,
GOLGA6L2, GP2, GPAM, GPC3, GPR61, GSTA1, H2AP, H2BW2, HABP2, HAL, HAMP, HGD, HIC2, HLF, HMGCS2, HNF1A, HOXD1, HPX, HRG, HSD17B2, IGDCC3, IGHMBP2, IQCF4P, ISX, ITIH2,
KCNJ8, KLB, KLF15, KNG1, KRTAP7-1, LGALS2, LINC00307, LINC00612, LINC01816, LOC100130264, LOC100132234, LOC100132987, LOC100133308, LOC100271832, LOC100505565, LOC100505570, LOC100505820, LOC100505985, LOC100506049, LOC100506274, LOC100506480, LOC100506526, LOC100506907, LOC100507221, LOC100507263,
LOC100507605, LOC100652860, LOC145845, LOC220980, LOC284788, LOC285326, LOC401022, LOC440117, LOC728084, LOC729121, LRRC27, LRRC31, LTV1, MAGEB4, MAOB, MASP1, MAT1A, MATN3, MBL2, MBNL3, MED9, MEP1A, MGC34800, MIA2, MPC1,
MROH9, MST1L, MTTP, MYCN, MYH4, MYO7A, NAALAD2, NAGS, NAT8, NEU4, NHSL1, NR0B2, NR1H4, NTS, OPTC, OR1A1, OR2J2, OR5V1, OR7C2, ORM1, ORM2, OTX1, PAGE5, PAH, PAQR9,
PCA3, PCDHGA11, PCK1, PEG3, PEG3-AS1, PEX3, PLA2G12B, PLA2G7, PLG, PON1, PPP1R2C, PPP6R3, PPY, PPY2P, PRDM16, PROC, PRPSAP2, PWWP3B, PYY, PZP, RAI1, RASL11A, RBM12B-AS1, RBP2, RBP4,
RBP5, RBPJL, REG1A, REG1CP, REG3A, REG3G, RFX6, RGN, RNF126P1, SCGN, SERPINA10, SERPINA4, SERPINA5, SERPINA6, SERPINC1, SERPIND1, SERPINF2, SERPING1, SHMT1, SI, SLC19A3, SLC1A7, SLC22A9, SLC25A4, SLC29A4,
SLC30A10, SLC38A11, SLC39A5, SLC46A2, SLC47A1, SLC51B, SLC5A10, SLC6A1, SLC6A13, SLC6A4, SLCO1C1, SMCR8, SNCAIP, SPINK1, SRMS, SULT1C4, SULT1E1, SULT2A1, SYTL5, TAAR3P, TBC1D29P, TBL1Y, TDO2, TDRD1, TEKT3,
TF, THPO, TKTL2, TM4SF5, TMC7, TMEM11, TMEM242, TMEM37, TNFRSF8, TOP3A, TPCN2, TSGA13, TSPYL3, TTC38, TTLL2, TTR, UGT2B15, UGT2B4, UROC1, VIL1, VTA1, VTN, XK, ZIM2, ZSCAN2
